Organism: Mus musculus
Source: Alliance of Genome Resources disease annotations
Evidence codes: IEA electronic annotation

Associated genes (1):
- Nfu1 (NFU1 iron-sulfur cluster scaffold): implicated via orthology, IEA based on NFU1 (Hsa)

Disease: hereditary spastic paraplegia 93
A hereditary spastic paraplegia that has material basis in homozygous or compound heterozygous mutation in the NFU1 gene on chromosome 2p13.
Identifier: DOID:0070645
Synonyms: autosomal recessive spastic paraplegia 93; SPG93
Parent terms: is a autosomal recessive disease; is a hereditary spastic paraplegia
